Set: MP:0005282 decreased fatty acid level
Species: Mus musculus
Database: Enrichr library MGI Mammalian Phenotype 2017
Set type: genes associated with a phenotype

Genes (22):
- Abhd5 (abhydrolase domain containing 5)
- Acacb (acetyl-Coenzyme A carboxylase beta)
- Acsbg1 (acyl-CoA synthetase bubblegum family member 1)
- Amacr (alpha-methylacyl-CoA racemase)
- Cav1 (caveolin 1, caveolae protein)
- Dgat2 (diacylglycerol O-acyltransferase 2)
- Elovl2 (ELOVL fatty acid elongase 2)
- Fabp3 (fatty acid binding protein 3, muscle and heart)
- Fabp7 (fatty acid binding protein 7, brain)
- Fgf21 (fibroblast growth factor 21)
- Gk (glycerol kinase)
- Lpin1 (lipin 1)
- Mboat7 (membrane bound O-acyltransferase domain containing 7)
- Mgll (monoglyceride lipase)
- Mlxipl (MLX interacting protein-like)
- P2ry13 (purinergic receptor P2Y, G-protein coupled 13)
- Pex7 (peroxisomal biogenesis factor 7)
- Cd36 (CD36 molecule)
- Scd1 (stearoyl-Coenzyme A desaturase 1)
- Slc27a5 (solute carrier family 27 (fatty acid transporter), member 5)
- Stat6 (signal transducer and activator of transcription 6)
- Them5 (thioesterase superfamily member 5)
